maintenance of protein location in plasma membrane
Arabidopsis thaliana, Gene Ontology annotations

Any process in which a protein is maintained in a specific location in the plasma membrane, and is prevented from moving elsewhere.

Identifier: GO:0072660
Parent terms: is a maintenance of protein location in membrane; part of protein localization to plasma membrane
Aspect: biological process
Evidence codes: IMP mutant phenotype

Genes annotated directly (1):
- SYP121 (syntaxin of plants 121): acts upstream of or within, IMP PMID:21914010
